# aurora kinase inhibitor III

Organism: Homo sapiens
Source: Probes & Drugs

Targets (7):
- AURKA (aurora kinase A): inhibitor; biochemical pActivity 7.38
- AURKC (aurora kinase C): inhibitor
- BMX (BMX non-receptor tyrosine kinase): biochemical pActivity 6.41
- EIF2AK2 (eukaryotic translation initiation factor 2 alpha kinase 2): biochemical pActivity 4.7
- IGF1R (insulin like growth factor 1 receptor): biochemical pActivity 6.23
- LCK (LCK proto-oncogene, Src family tyrosine kinase): biochemical pActivity 6.88
- SYK (spleen associated tyrosine kinase): biochemical pActivity 6.05
